Organism: Homo sapiens
Source: Harmonizome
Gene-disease associations sourced from curated repositories, GWAS catalogues, animal models and the scientific literature

Chronic Hypokalemia: KCNE1
Recurrent Herpes Simplex: AIRE, MBL2
9Q22.3 Microdeletion: PTCH1
Ductal Plate Malformation: PKHD1, RPS19
Acute Rhinosinusitis: CRP
Vertebral Artery Aneurysm: COX8A, TGFBR2
Metastatic Ewing'S Sarcoma: PTPRD, ROR1
Acquired Obstructive Azoospermia: CFTR
Sodium Deficiency (Disorder): AGT
Ige Responsiveness, Atopic: IL21R, IL4R, MS4A2, PLA2G7, SPINK5
Kaposi Varicelliform Eruption: IL18
Obstructive Sialadenitis: OSM
Hennekam Lymphatngiectasia-Lymphedema Syndrome: ADAMTS3, CCBE1, FAT4, PIEZO1
Developmental Porencephaly: COL4A1, COL4A2
Infections, Recurrent: FADD, RHEB, TNFRSF1A
Postpartum Thrombosis: F5
Cutaneous Syndactyly Of Toes: DYRK1A, MYH8, NECTIN1, NOG, SLC39A8
  A soft tissue continuity in the anteroposterior axis between adjacent foot digits that involves at least half of the proximodistal length of one of the two involved digits; or, a soft tissue continuity in the A/P axis between two digits of the foot that does not meet the prior objective criteria. (Human Phenotype Ontology, HP_0010621)
Gastric Xanthoma: PTGS2
Impulsive Petit Mal Epilepsy: CACNB4, EFHC1, GABRA1, JRK
Currarino Triad: AKR1A1, ARMC9, HPGD, MNX1, PCSK5
Taenia Saginata Infection: MT-CO1
Gastric Squamous Cell Carcinoma: CDKN2A, CDX2
Uhthoff'S Phenomenon: JMJD6
Villous Adenoma Of Rectum: GGCT, GLS, TP53
Bilateral Camptodactyly: CHRNG, H3-3A
Pulmonary Interstitial Glycogenosis: NKX2-1, NRAS, PTPN11
Abnormality Of The Breast: FOXL2
  An abnormality of the breast. (Human Phenotype Ontology, HP_0000769)
Factor Viii Deficiency Disease: COX8A, F10, F7, F8, TFPI
Right Ventricular Thrombus: QTRT1, USP14
Insertional Polydactyly: LZTFL1

Collection: DisGeNET Gene-Disease Associations
